Organism: Homo sapiens
Source: DSigDB
Evidence: Therapeutic Target Database

Inhibitor (5):
MAP3K10, MAP3K9, FYN, FLT4, NTRK1

Compound: CEP-6331
